Organism: Rattus norvegicus
Source: miEAA, GO Annotations indirect mature

microRNAs (1):
rno-miR-146a-5p

microRNA set: negative regulation of cholesterol efflux (GO:0090370)
